microRNA set: Estrogen signaling pathway
Species: Homo sapiens
Database: miEAA, miRPathDB KEGG mature

microRNAs (73):
hsa-miR-1-3p, hsa-miR-101-3p, hsa-miR-105-5p, hsa-miR-124-3p, hsa-miR-125a-5p, hsa-miR-125b-5p, hsa-miR-126-3p, hsa-miR-128-3p, hsa-miR-132-3p, hsa-miR-133b, hsa-miR-139-5p, hsa-miR-143-3p, hsa-miR-145-5p, hsa-miR-148b-3p, hsa-miR-152-3p, hsa-miR-15a-5p, hsa-miR-181a-5p, hsa-miR-196b-3p, hsa-miR-196b-5p, hsa-miR-19a-3p, hsa-miR-200b-3p, hsa-miR-200c-3p, hsa-miR-203a-3p, hsa-miR-203a-5p, hsa-miR-204-5p,
hsa-miR-206, hsa-miR-21-5p, hsa-miR-211-5p, hsa-miR-219b-5p, hsa-miR-22-3p, hsa-miR-23b-3p, hsa-miR-2861, hsa-miR-29a-3p, hsa-miR-29b-3p, hsa-miR-29c-3p, hsa-miR-3142, hsa-miR-3157-3p, hsa-miR-326, hsa-miR-34c-5p, hsa-miR-365a-3p, hsa-miR-378a-3p, hsa-miR-3927-5p, hsa-miR-422a, hsa-miR-429, hsa-miR-433-3p, hsa-miR-448, hsa-miR-449a, hsa-miR-451a, hsa-miR-4632-3p, hsa-miR-4643,
hsa-miR-466, hsa-miR-4783-5p, hsa-miR-490-5p, hsa-miR-494-3p, hsa-miR-5003-5p, hsa-miR-5089-3p, hsa-miR-520g-5p, hsa-miR-543, hsa-miR-550a-3p, hsa-miR-5590-5p, hsa-miR-585-3p, hsa-miR-613, hsa-miR-625-3p, hsa-miR-6503-3p, hsa-miR-663a, hsa-miR-6786-3p, hsa-miR-6816-3p, hsa-miR-7-5p, hsa-miR-708-5p, hsa-miR-7853-5p, hsa-miR-8088, hsa-miR-892b, hsa-miR-9-3p
